# Autoimmune enteropathy

Organism: Homo sapiens
Source: Enrichr library Rare Diseases AutoRIF ARCHS4 Predictions
Set type: genes associated with a disease
Resource: https://amp.pharm.mssm.edu/geneshot/

Genes (200):
OAS2, CD4, ISG20, LCP2, RASSF5, AMPD3, TMC6, NCKAP1L, SUN2, ARRB2, IRF1, PIK3R5, RELB, CSK, LYN, RAC2, SMAP2, NFKBIE, TYMP, BCL3, CTSH, JAK3, LILRB2, LPXN, PLEKHO2,
RPS6KA1, ADCY7, ARHGAP45, ARHGAP25, HLA-E, THEMIS2, CTSZ, TNFAIP2, GMIP, CTSS, ZC3H12A, WAS, LCP1, NCF1C, RHOG, GPSM3, PARP12, PILRA, ADAM8, CDC42SE1, ELF4, ADORA2A, TNFSF10, PPP1R18, DTX3L,
HLA-DPB1, HLA-A, PTK2B, N4BP1, PLEKHO1, NOD2, CD53, VAV1, EHBP1L1, ARHGAP4, STX11, SQOR, LAPTM5, DHX58, MYO9B, ARAP1, IL4R, MOB3A, ARID5A, FCGRT, LAP3, SLAMF7, SIRPA, SIGLEC9, KLF13,
HCLS1, ARHGAP27, PSD4, EPSTI1, HCK, LILRB1, NFKB2, DENND1C, WIPF1, MX2, OAS1, NFKB1, IRF9, TLR8, LILRB4, RASAL3, APOBR, TAP1, AOAH, SELPLG, IFI30, LGALS9, UNC93B1, SECTM1, GBP2,
MGAT1, ADA2, IFIH1, CORO1A, PARP10, TNFRSF1B, SBNO2, SUSD6, LSP1, MVP, NLRC5, STAT6, CYTH1, CASP4, NCF1, IRF7, FMNL1, CD68, APOL6, CCDC88B, BTN3A3, GPR132, MYO1G, HLA-DMB, TEP1,
RAPGEF1, RUNX3, CCR1, HLA-B, NINJ1, SAMHD1, TCIRG1, PIK3AP1, GRN, CCR5, SOCS1, ZNFX1, GRK2, NCF2, CD40, LITAF, GBP1, IRF5, TRAF1, TNFRSF14, TGFB1, TNIP1, TICAM1, EFHD2, LILRB3,
OSCAR, OGFR, TMEM127, CASP1, PTPN6, PPM1M, DOCK2, CD274, HELZ2, HLA-DRB1, EHD1, TRIM25, GAK, ANXA11, SH3BP1, GPR84, SLC7A7, SAMSN1, SLC15A3, CYTH4, IL10RA, DOCK8, RNF19B, SPI1, MAN2B1,
ADGRE2, ITGAX, FGR, PTPRC, MPEG1, TNFAIP8, CASP5, VASP, APOL3, SIGLEC1, ARHGAP30, PARP14, TRIM22, ARHGEF1, PRKCD, RIN3, TFEB, EMILIN2, SLAMF1, CD48, ADGRE5, SLC43A2, CMPK2, MX1, AKNA
